decreased liver function
Mus musculus, Mouse Genome Informatics, Mammalian Phenotype annotations of single-gene genotypes

reduced normal function of this bile-secreting exocrine gland, which is important for detoxification, for fat, carbohydrate, and protein metabolism, and for glycogen storage

Identifier: MP:0003325
Synonyms: reduced hepatic function; reduced liver function
Parent terms: is a abnormal liver physiology

Genes whose perturbation gives this phenotype (7):
- Degs1 (delta 4-desaturase, sphingolipid 1): Degs1<Gt(OST368559)Lex>/Degs1<Gt(OST368559)Lex> PMID:17339025
- Ercc1 (excision repair cross-complementing rodent repair deficiency, complementation group 1): Ercc1<tm1Dwm>/Ercc1<tm1Dwm> PMID:8275084; Ercc1<tm1Dwm>/Ercc1<+> PMID:8275084
- Fan1 (FANCD2/FANCI-associated nuclease 1): Fan1<tm1d(KOMP)Wtsi>/Fan1<tm1d(KOMP)Wtsi> PMID:26980189
- Hnf1a (HNF1 homeobox A): Hnf1a<tm1Mya>/Hnf1a<tm1Mya> PMID:8598044; Hnf1a<tm2Mya>/Hnf1a<tm2Mya> PMID:8598044
- Pkd1 (polycystin 1, transient receptor potential channel interacting): Pkd1<tm1Jzh>/Pkd1<+> PMID:9988265
- Relb (Relb proto-oncogene, NFKB subunit): Relb<shep>/Relb<shep>
- Selenop (selenoprotein P): Selenop<tm1Rfb>/Selenop<tm1Rfb> PMID:18424738
